# bradyopsia

Organism: Homo sapiens
Source: DISEASES (Jensen lab), knowledge channel; confidence from 1 to 5

A retinal disease characterized by the slower than usual adaptation of the eyes to changing light conditions.

Genes annotated directly (2):
- RGS9 (regulator of G protein signaling 9): confidence 5, MedlinePlus
- RGS9BP (regulator of G protein signaling 9 binding protein): confidence 5, MedlinePlus

Identifier: DOID:0050335
Synonyms: PERRS; prolonged electroretinal response suppression
Parent terms: is a autosomal recessive disease; is a retinal disease; is a Hereditary Eye Diseases
